SLC46A3 (Homo sapiens): relations recorded in curated interaction databases

SLC46A3 interacts with CD79A (IntAct/BioGRID) [PMID 32296183]; LGALS3 (BioGRID) [PMID 26186194].